ATF7 (activating transcription factor 7)
Homo sapiens, TransmiR v3, ChIP-seq

Level 1: binding at a predicted promoter (199):
hsa-let-7a-1, hsa-let-7d, hsa-let-7f-1, hsa-mir-10394, hsa-mir-10396a, hsa-mir-10396b, hsa-mir-10399, hsa-mir-10401, hsa-mir-11401, hsa-mir-1180, hsa-mir-1184-1, hsa-mir-12119, hsa-mir-12122, hsa-mir-12127, hsa-mir-12136, hsa-mir-1271, hsa-mir-1296, hsa-mir-1302-10, hsa-mir-1302-11, hsa-mir-1302-2, hsa-mir-1302-3, hsa-mir-1302-5, hsa-mir-1302-9, hsa-mir-141, hsa-mir-151a,
hsa-mir-1537, hsa-mir-15a, hsa-mir-16-1, hsa-mir-1843, hsa-mir-191, hsa-mir-197, hsa-mir-200c, hsa-mir-219a-1, hsa-mir-23a, hsa-mir-23b, hsa-mir-24-1, hsa-mir-24-2, hsa-mir-2467, hsa-mir-26b, hsa-mir-27a, hsa-mir-27b, hsa-mir-28, hsa-mir-29b-2, hsa-mir-29c, hsa-mir-3131, hsa-mir-3137, hsa-mir-3143, hsa-mir-3155a, hsa-mir-3178, hsa-mir-3180-1,
hsa-mir-3180-2, hsa-mir-3182, hsa-mir-3184, hsa-mir-3188, hsa-mir-3193, hsa-mir-3202-1, hsa-mir-339, hsa-mir-33b, hsa-mir-3613, hsa-mir-3648-1, hsa-mir-3648-2, hsa-mir-3660, hsa-mir-3661, hsa-mir-3675, hsa-mir-3679, hsa-mir-3680-2, hsa-mir-3681, hsa-mir-3913-1, hsa-mir-3913-2, hsa-mir-3919, hsa-mir-3921, hsa-mir-3975, hsa-mir-425, hsa-mir-4256, hsa-mir-4263,
hsa-mir-4265, hsa-mir-4317, hsa-mir-4425, hsa-mir-4440, hsa-mir-4441, hsa-mir-4442, hsa-mir-4464, hsa-mir-4477a, hsa-mir-4477b, hsa-mir-4492, hsa-mir-4503, hsa-mir-4508, hsa-mir-4513, hsa-mir-4515, hsa-mir-4516, hsa-mir-4518, hsa-mir-451b, hsa-mir-4522, hsa-mir-4526, hsa-mir-4530, hsa-mir-4632, hsa-mir-4638, hsa-mir-4640, hsa-mir-4647, hsa-mir-4658,
hsa-mir-4660, hsa-mir-4665, hsa-mir-4667, hsa-mir-4672, hsa-mir-4687, hsa-mir-4706, hsa-mir-4716, hsa-mir-4733, hsa-mir-4746, hsa-mir-4753, hsa-mir-4754, hsa-mir-4757, hsa-mir-4761, hsa-mir-4784, hsa-mir-4793, hsa-mir-4802, hsa-mir-4804, hsa-mir-489, hsa-mir-492, hsa-mir-4999, hsa-mir-5004, hsa-mir-5087, hsa-mir-5088, hsa-mir-5188, hsa-mir-5190,
hsa-mir-548a-2, hsa-mir-548s, hsa-mir-5571, hsa-mir-564, hsa-mir-568, hsa-mir-5692c-2, hsa-mir-5696, hsa-mir-5698, hsa-mir-570, hsa-mir-581, hsa-mir-597, hsa-mir-603, hsa-mir-6069, hsa-mir-6073, hsa-mir-6077, hsa-mir-6081, hsa-mir-6082, hsa-mir-612, hsa-mir-613, hsa-mir-6132, hsa-mir-615, hsa-mir-629, hsa-mir-639, hsa-mir-649, hsa-mir-6504,
hsa-mir-6505, hsa-mir-651, hsa-mir-6511a-2, hsa-mir-6529, hsa-mir-653, hsa-mir-671, hsa-mir-6721, hsa-mir-6724-1, hsa-mir-6724-3, hsa-mir-6724-4, hsa-mir-6731, hsa-mir-6738, hsa-mir-6740, hsa-mir-6754, hsa-mir-6770-2, hsa-mir-6775, hsa-mir-6777, hsa-mir-6796, hsa-mir-6799, hsa-mir-6800, hsa-mir-6810, hsa-mir-6825, hsa-mir-6827, hsa-mir-6859-1, hsa-mir-6859-2,
hsa-mir-6871, hsa-mir-6872, hsa-mir-6883, hsa-mir-6887, hsa-mir-7-3, hsa-mir-7109, hsa-mir-759, hsa-mir-7845, hsa-mir-7846, hsa-mir-7847, hsa-mir-7854, hsa-mir-7973-1, hsa-mir-7976, hsa-mir-7977, hsa-mir-8058, hsa-mir-8063, hsa-mir-8071-1, hsa-mir-8072, hsa-mir-8075, hsa-mir-8084, hsa-mir-8089, hsa-mir-9-1, hsa-mir-921, hsa-mir-922

Level 2: binding at a promoter supported by high-throughput data (290):
hsa-mir-19b-1, hsa-mir-4511, hsa-mir-6865, hsa-mir-6866, hsa-mir-4796, hsa-mir-4642, hsa-mir-6512, hsa-mir-5009, hsa-mir-4738, hsa-mir-6750, hsa-mir-194-1, hsa-mir-6786, hsa-mir-6759, hsa-mir-1290, hsa-mir-1306, hsa-mir-7114, hsa-mir-6733, hsa-mir-548e, hsa-mir-6855, hsa-let-7g, hsa-mir-4781, hsa-mir-6769a, hsa-mir-636, hsa-mir-641, hsa-mir-6844,
hsa-mir-6511a-1, hsa-mir-6751, hsa-mir-361, hsa-mir-548d-1, hsa-mir-4769, hsa-mir-3121, hsa-mir-6816, hsa-mir-6726, hsa-mir-643, hsa-mir-5089, hsa-mir-6831, hsa-mir-762, hsa-mir-6125, hsa-mir-6807, hsa-mir-215, hsa-mir-4435-2, hsa-mir-130b, hsa-mir-1291, hsa-mir-589, hsa-mir-4720, hsa-mir-7111, hsa-mir-4782, hsa-mir-454, hsa-mir-5706, hsa-mir-7106,
hsa-mir-30b, hsa-mir-4315-2, hsa-mir-3654, hsa-mir-3662, hsa-mir-1289-1, hsa-mir-6859-3, hsa-mir-590, hsa-mir-7-2, hsa-mir-3652, hsa-mir-6749, hsa-mir-4755, hsa-mir-6741, hsa-mir-5581, hsa-mir-4657, hsa-mir-7113, hsa-mir-320b-2, hsa-mir-1236, hsa-mir-6851, hsa-mir-3136, hsa-mir-588, hsa-mir-664a, hsa-mir-640, hsa-mir-4523, hsa-mir-92a-1, hsa-mir-98,
hsa-mir-30e, hsa-mir-6784, hsa-mir-3651, hsa-mir-423, hsa-mir-4315-1, hsa-mir-1304, hsa-mir-3163, hsa-mir-4512, hsa-mir-19a, hsa-mir-6762, hsa-mir-761, hsa-mir-580, hsa-mir-4651, hsa-mir-3680-1, hsa-mir-6832, hsa-mir-103a-1, hsa-mir-4646, hsa-mir-6857, hsa-mir-5047, hsa-mir-2278, hsa-mir-943, hsa-mir-637, hsa-mir-1226, hsa-mir-626, hsa-mir-3115,
hsa-mir-6776, hsa-mir-548at, hsa-mir-550a-1, hsa-mir-647, hsa-mir-4467, hsa-mir-6515, hsa-mir-6882, hsa-mir-6729, hsa-mir-4655, hsa-mir-499a, hsa-mir-3910-2, hsa-mir-579, hsa-mir-1322, hsa-mir-598, hsa-mir-940, hsa-mir-6735, hsa-mir-5697, hsa-mir-6873, hsa-mir-3940, hsa-mir-3150a, hsa-mir-5001, hsa-mir-6508, hsa-mir-6764, hsa-mir-4448, hsa-mir-6755,
hsa-mir-3620, hsa-mir-92b, hsa-mir-6894, hsa-mir-6862-2, hsa-mir-3181, hsa-mir-3146, hsa-mir-3157, hsa-mir-942, hsa-mir-3176, hsa-mir-4749, hsa-mir-6801, hsa-mir-5094, hsa-let-7f-2, hsa-mir-3909, hsa-mir-1248, hsa-mir-6850, hsa-mir-21, hsa-mir-2277, hsa-mir-548h-3, hsa-mir-6798, hsa-mir-6079, hsa-mir-15b, hsa-mir-4730, hsa-mir-3153, hsa-mir-6747,
hsa-mir-6752, hsa-mir-1278, hsa-mir-6877, hsa-mir-6758, hsa-mir-1914, hsa-mir-6748, hsa-mir-4461, hsa-mir-4485, hsa-mir-4779, hsa-mir-6737, hsa-mir-558, hsa-mir-630, hsa-mir-571, hsa-mir-937, hsa-mir-301a, hsa-mir-3165, hsa-mir-593, hsa-mir-3922, hsa-mir-6516, hsa-mir-4517, hsa-mir-16-2, hsa-mir-766, hsa-mir-1909, hsa-mir-6793, hsa-mir-6848,
hsa-mir-6766, hsa-mir-4444-1, hsa-mir-6797, hsa-mir-95, hsa-mir-6884, hsa-mir-1277, hsa-mir-583, hsa-mir-6840, hsa-mir-4690, hsa-mir-6514, hsa-mir-5090, hsa-mir-548aw, hsa-mir-3611, hsa-mir-4453, hsa-mir-6734, hsa-mir-4723, hsa-mir-548o-2, hsa-mir-6506, hsa-mir-1303, hsa-mir-3655, hsa-mir-6789, hsa-mir-6770-1, hsa-mir-5692b, hsa-mir-591, hsa-mir-3122,
hsa-mir-4496, hsa-mir-6804, hsa-mir-4666a, hsa-mir-4727, hsa-mir-638, hsa-mir-210, hsa-mir-1179, hsa-mir-5585, hsa-mir-548b, hsa-mir-301b, hsa-mir-4741, hsa-mir-1292, hsa-mir-33a, hsa-mir-648, hsa-mir-3162, hsa-mir-6133, hsa-mir-4691, hsa-mir-6895, hsa-mir-6728, hsa-mir-6070, hsa-mir-4435-1, hsa-mir-320a, hsa-mir-6790, hsa-mir-4803, hsa-mir-4695,
hsa-mir-3941, hsa-mir-4506, hsa-mir-17, hsa-mir-6843, hsa-mir-2909, hsa-mir-1254-1, hsa-mir-1307, hsa-mir-3916, hsa-mir-544b, hsa-mir-1294, hsa-mir-30c-1, hsa-mir-6791, hsa-mir-6501, hsa-mir-6864, hsa-mir-8077, hsa-mir-3618, hsa-mir-3198-2, hsa-mir-4721, hsa-mir-1227, hsa-mir-4750, hsa-mir-555, hsa-mir-6822, hsa-mir-4644, hsa-mir-1273d, hsa-mir-6806,
hsa-mir-6879, hsa-mir-185, hsa-mir-18a, hsa-mir-5000, hsa-mir-20a, hsa-mir-5587, hsa-mir-6802, hsa-mir-6862-1, hsa-mir-6834, hsa-mir-877, hsa-mir-5196, hsa-mir-6886, hsa-mir-4423, hsa-mir-484, hsa-mir-1255b-2, hsa-mir-6885, hsa-mir-6719, hsa-mir-3064, hsa-mir-6743, hsa-mir-6739, hsa-mir-4745, hsa-mir-3677, hsa-mir-6780b, hsa-mir-1181, hsa-mir-6875,
hsa-mir-6833, hsa-mir-30d, hsa-mir-6878, hsa-mir-3140, hsa-mir-6803, hsa-mir-548al, hsa-mir-5010, hsa-mir-5091, hsa-mir-4748, hsa-mir-7161, hsa-mir-4434, hsa-mir-5695, hsa-mir-628, hsa-mir-3177, hsa-mir-2355
